Gene list: EGFR and PTAFR Signaling in Ovarian Cancer
Species: Homo sapiens
Database: Enrichr library Elsevier Pathway Collection
Set type: genes taking part in a curated pathway
Resource: http://www.transgene.ru/disease-pathways/

Genes (21):
- BRAF (B-Raf proto-oncogene, serine/threonine kinase)
- EGF (epidermal growth factor)
- EGFR (epidermal growth factor receptor)
- GNAQ (G protein subunit alpha q)
- GRB2 (growth factor receptor bound protein 2)
- HBEGF (heparin binding EGF like growth factor)
- HRAS (HRas proto-oncogene, GTPase)
- ITPR1 (inositol 1,4,5-trisphosphate receptor type 1)
- KRAS (KRas proto-oncogene, GTPase)
- MAP2K1 (mitogen-activated protein kinase kinase 1)
- MAP2K2 (mitogen-activated protein kinase kinase 2)
- MAPK1 (mitogen-activated protein kinase 1)
- MAPK3 (mitogen-activated protein kinase 3)
- PLCB1 (phospholipase C beta 1)
- PTAFR (platelet activating factor receptor)
- RAF1 (Raf-1 proto-oncogene, serine/threonine kinase)
- RAP1A (RAP1A, member of RAS oncogene family)
- RASGRF1 (Ras protein specific guanine nucleotide releasing factor 1)
- RASGRP1 (RAS guanyl releasing protein 1)
- SHC1 (SHC adaptor protein 1)
- SOS1 (SOS Ras/Rac guanine nucleotide exchange factor 1)
